Organism: Homo sapiens
Source: Human Phenotype Ontology gene annotations

Genes with this phenotype in their diseases (8):
- MC1R (melanocortin 1 receptor): oculocutaneous albinism type 2 (OMIM:203200); SKIN/HAIR/EYE PIGMENTATION, VARIATION IN, 2 (OMIM:266300)
- OCA2 (OCA2 melanosomal transmembrane protein): oculocutaneous albinism type 2 (OMIM:203200)
- PCSK1 (proprotein convertase subtilisin/kexin type 1): Obesity due to prohormone convertase I deficiency (ORPHA:71528, frequent)
- PDE4D (phosphodiesterase 4D): acrodysostosis 2 with or without hormone resistance (OMIM:614613)
- POMC (proopiomelanocortin): obesity due to pro-opiomelanocortin deficiency (OMIM:609734, 2/2); Obesity due to pro-opiomelanocortin deficiency (ORPHA:71526, frequent)
- PRKAR1A (protein kinase cAMP-dependent type I regulatory subunit alpha): Carney complex, type 1 (OMIM:160980)
- TYRP1 (tyrosinase related protein 1): oculocutaneous albinism type 3 (OMIM:203290); Oculocutaneous albinism type 3 (ORPHA:79433, frequent)
- ZNF469 (zinc finger protein 469): brittle cornea syndrome 1 (OMIM:229200)

Phenotype: Red hair
Identifier: HP:0002297
Synonyms: Red hair color; Red hair colour; Red head (hair color)
Parent terms: is a Abnormality of hair pigmentation
